GO term: ATPase binding
Species: Escherichia coli K-12
Database: Gene Ontology annotations
Description: Binding to an ATPase, any enzyme that catalyzes the hydrolysis of ATP.
Identifier: GO:0051117
Parent terms: is a enzyme binding
Aspect: molecular function
Evidence codes: IBA biological aspect of ancestor; IPI physical interaction

Genes annotated directly (2):
- clpP (ATP-dependent Clp protease proteolytic subunit): enables, IPI with clpX PMID:14536075; IBA
- sspB (ClpXP protease specificity-enhancing factor): enables, IPI with clpX PMID:14536075
